Transcription factor: FOSL2 (FOS like 2, AP-1 transcription factor subunit)
Species: Homo sapiens
Database: ChEA3 tissue library, upper GI
Content: genes co-expressed with the factor in samples of this tissue

Co-expressed genes (300):
GLUL VPS13D LRP1 SBNO2 ZBTB7B IGF2R PKD1P5 UBR4 NBEAL2 ABLIM1 PTPRS HTT KLF13 AHNAK GSN CDC42BPB EIF4EBP2 STAT3 RNF213 C3 HIPK2 MICALL1 HIPK3 DNAJC5 AHNAK2
ADAM15 BLTP2 ABCC1 THBD ZNF460 DOCK9 COBLL1 CTSD HUWE1 DENND11 GPX3 VMP1 SBF1 EPAS1 KIF1C MGAT4B HSPG2 TFCP2L1 EEF2 IL6ST ARFGEF2 PCNX3 WNK1 ATL3 MAOA
AOX1 GPD1L TENT5B MACF1 PPP1CB KLHL11 RP11-1212A22.1 MGAT5 DAB2IP ANXA11 CTD-2024I7.1 H4C16 RP11-829H16.5 HECTD1 GOLGA3 GBP2 EDEM1 C6orf132 RP3-522J7.5 KLF9 SHROOM3 KMT2D AKR1B10 TLN1 CMTM4
SOWAHB TGFBR1 RP11-182I10.2 PLEKHM1 ATP11B TMEM14EP PSD4 GCN1 RP4-593M8.1 ELL2 QSOX1 LAMC1 CNOT12 SHMT1P1 HLA-E ALDH3A1 TMEM181 TXNIP ARRDC4 RNF169 HSPE1P26 ITGAV LMTK2 SCNN1A AMBRA1
DUSP3 ABHD2 BICD2 AFF4 NDST1 SCAP RP11-958N24.1 ARHGEF11 ZBTB7C FKBP5 BIRC6 PCDH1 LAMB2 DDX3X PDK4 ATP2A2 SORT1 TACC1 SORBS1 PLXNB2 IL4R CTNND1 B4GALNT3 FEM1B TBC1D16
VPS13A SLC6A6 ITPR2 ZBTB16 DUOX1 AC114812.9 SACK1G TRIM25 NR2C2 GRN GUCD1 ACOX1 SMG1 MED13L AL590762.10 STIM1 RPL3 LPP GRAMD4 SLC7A1 AKAP13 ADCY9 LRP10 EIF4G2 EHF
USP9X PROM2 CNOT1 CLTC PLXNB1 DYNC1H1 SRCAP NIBAN2 CCDC85C CDC42BPG LLGL1 EWSR1 IL1R1 DDX39B RALGAPA2 TRAPPC10 DUTP7 ABCA1 SEBOX RETSAT ITPKC HCRTR1 RP11-272L13.4 MBNL1 AP1G1
FKBP8 PCNX1 PPP1R12B LNPEP NOP53 CELSR2 DOT1L GPT2 TMPPE TOM1L2 RP5-1073F15.1 UNC13B RAPGEF5 MAMDC2 CPT1A SPPL2B RBL2 MLLT6 PRUNE2 ASPH FAT2 EEIG1 MINK1 LONRF1 SLC38A2
BMP2KL ILRUN EHBP1L1 RP11-225N10.3 HERC1 MCL1 USP24 RP11-430C7.2 ESYT2 TMEM129 C7 ESRRA RREB1 H1-4 PLEKHA7 SUN2 SLCO2A1 IQGAP1 ZZEF1 MAP3K6 TMC5 MDN1 AC114812.10 CYP4B1 HERC3
DUOX2 RP11-629O1.3 UBAP2 EIF4A2 GPR52 CSRP1 ZC3H4 PDXK IL13RA1 ZMYM2 RP11-82K18.2 ZNF75A SREBF2 PIP5K1C RASSF5 AC124914.3 SGK1 CRYBG1 TPMTP2 FBXW5 UBR5 NHSL3 EPHX1 DENND4C RASAL1
ITGB3 SLMAP AC003989.4 A4GALT MPRIP ITPR3 MAP3K5 DVL1 UNC5B RP11-177N22.2 RP13-36G14.3 SUSD6 PKD1 RIPK1 TGM1 H4C5 PCYT1A RP11-445J14.1 KBTBD4 PPP2R5A LAMA2 EPHA2 AC121251.1 FHIP1A TGFBR2
ADH1B BCL6 OGDH SEMA4B STK40 SVIL EFCAB14 ZFYVE9 USP34 CTD-2381F24.1 ACTN4 RELL1 TIMM9P1 PTGS1 RP11-258C19.4 PTTG1P1 SLC6A1 A2M CAMTA2 ATP8A2P2 SAMHD1 H4C4 SCAND3 TTLL12 EEF1A1P5
